Organism: Homo sapiens
Source: ChEA3 tissue library, liver
Content: genes co-expressed with the factor in samples of this tissue

Co-expressed genes (300):
LSS, FOXP4, FASN, BRPF3, AP3D1, SBF1, KIF1C, PI4KA, SCAP, GBF1, PTPN23, ADM2, PACSIN2, SMG5, PGAP6, HIC2, ACLY, DHCR7, RPAP1, DAGLA, DVL2, KDM5C, ARHGEF18, IGF2R, ALPK3,
LMTK3, PRKCSH, EPHB4, CPSF4, ABCC10, CABLES2, VAT1, NECTIN2, UBA1, CAMSAP3, NFRKB, DUSP9, PCNX3, APLP2, SLC29A2, KHSRP, DHCR24, RP5-1187M17.10, MAP3K9, THOC5, IGSF3, SQLE, CEP170B, RGP1, DGCR2,
SCD, BCAM, FLII, TYRO3, ATXN2L, ATXN7L3, PIK3R2, U2AF2, TM9SF4, TMEM94, LLGL1, PI4KAP2, GGA3, ATP5MF-PTCD1, BCL9, GANAB, CPSF1, IGF2BP1, PHRF1, CDK16, MID1IP1, BAG6, PPP6R1, TMEM201, CC2D1A,
CARM1, GPC3, AXIN1, STK35, PVR, CASK, BRSK2, ARID3A, MARS1, SEC24C, EIF4G1, ZBED4, CIC, SLC1A4, UBQLN4, CADM4, SND1, DLG5, MBD1, DNM2, TFCP2L1, MED22, PRRC2A, STX3, FMOD,
RAPGEF1, BCORL1, PRMT2IP, HIRA, CMTM4, ACAP3, AJUBA, CLDN6, EIF3C, ACACA, MEGF8, SESN2, HMGCS1, SMARCA4, BIN1, RRBP1, USP11, RBM15B, ZMYM3, TRIM28, CALR, TBC1D16, HMGCR, DVL3, MVB12B,
DDB1, HNRNPA0, NPC1, VCP, TCF20, TRIM11, ESRP1, MEX3D, CNNM4, ATP2A2, SURF4, CNOT3, ITPKA, SPSB2, AP1B1, HTT, CRTC1, TRAF7, FAM168B, SF3B2, MVD, GCN1, AARS1, NPLOC4, APC2,
TAF4, IP6K1, PKDCC, RAB11FIP3, CCDC97, MAP2K2, GPR107, ADCY6, MED24, LONP1, SNX8, PYGB, PLBD2, TBL1X, SCAF1, STRN4, ANKS6, PPP1R37, AP2A1, CASKIN1, BMF, RNF224, GMEB2, MOGS, TRIM71,
NR2F6, GUCY2D, PAK4, HCFC1, GOLGA2P7, SCRIB, SLC3A2, INTS1, YTHDF1, EXOC7, IPO13, UBN1, GOLGA3, PACS2, CCDC120, LETM1, TOP3B, GFPT1, TNPO2, PIAS4, VPS37C, HS6ST2, PTPRF, CARD10, NEU1,
GGA2, FZD5, RHOBTB2, IWS1, ZFHX2, MAN2B1, RIC8A, H1-0, RPRM, RCC2P6, MTOR, SUPT5H, ZBTB40, PLEKHG6, AFP, SLC7A7, PTBP1, ZBTB42, USP22, DIAPH1, ZNF142, PPIL2, XPO5, FADS1, AP5Z1,
SPINDOC, PCSK9, SLC22A23, TRPV6, XKRX, LIG3, NINL, GAK, IGF2BP2, NDST1, SCYL1, GATAD2A, MIEF1, RAB11FIP4, DMRTC1B, CD276, SPRING1, DUSP13B, CRACD, SOCS7, GNB1, USP19, LMF2, TAB1, TIGD5,
GTF3C1, ATP7B, CCDC93, KRABD3, SLC7A6, SPTAN1, MOV10, RNF40, RBM10, SAP130, SLC26A11, ARID1A, RP11-1348G14.6, SPINT1, BAZ2A, ACO2, ZNF592, SPHK2, EDA, LARP1, SH3BP5L, RTL10, FGFR4, ASXL1, PLXNA3,
FADS2, ST8SIA2, MAZ, CTNNA1, TCF7L1, RAB15, CCDC71, ACSL4, SMPD4, MUS81, SART3, KIAA0930, MIEF2, TAF6, CSNK1D, CASTOR2, BICRA, HNRNPUL1, ATP13A1, ZC3H4, EBF4, CLSTN3, ZNF865, ZNF282, DCAF7

Transcription factor: SREBF2 (sterol regulatory element binding transcription factor 2)
